ADGRG6 (Homo sapiens): relations recorded in curated interaction databases

ADGRG6 interacts with APOM (BioGRID) [PMID 33961781]; BRICD5 (BioGRID) [PMID 33961781]; CD3D (BioGRID) [PMID 33961781]; CHRNA1 (BioGRID) [PMID 33961781]; CHST8 (BioGRID) [PMID 33961781]; CLDND1 (BioGRID) [PMID 33961781]; CLRN2 (BioGRID) [PMID 33961781]; CST8 (BioGRID) [PMID 33961781]; FBXO2 (BioGRID) [PMID 33961781]; FBXO6 (BioGRID) [PMID 22268729]; FZD7 (BioGRID) [PMID 33961781]; GP5 (BioGRID) [PMID 33961781]; HLA-C (BioGRID) [PMID 33961781]; HNRNPL (BioGRID) [PMID 28611215]; KLRD1 (BioGRID) [PMID 33961781]; LPAR1 (BioGRID) [PMID 33961781]; LY86 (BioGRID) [PMID 33961781]; NAAA (BioGRID) [PMID 33961781]; PCDHB3 (BioGRID) [PMID 33961781]; PRTN3 (BioGRID) [PMID 33961781]; RAC1 (BioGRID) [PMID 31871319]; RAC2 (BioGRID) [PMID 31871319]; RAC3 (BioGRID) [PMID 31871319]; RHOA (BioGRID) [PMID 31871319]; RHOB (BioGRID) [PMID 31871319].
ADGRG6 interacts with RHOC (BioGRID) [PMID 31871319]; RHOG (BioGRID) [PMID 31871319]; RHOJ (BioGRID) [PMID 31871319]; SCN4A (BioGRID) [PMID 33961781]; TMPRSS5 (BioGRID) [PMID 33961781]; TNFSF8 (BioGRID) [PMID 33961781]; UGT1A7 (BioGRID) [PMID 33961781]; UPK2 (BioGRID) [PMID 33961781]; VIRMA (BioGRID) [PMID 29507755].